Organism: Drosophila melanogaster
Source: Alliance of Genome Resources curated wild-type expression

Genes expressed here (1):
- Ten-m (Tenascin major): (wandering third instar larval stage, immunohistochemistry) PMID:9142491

Structure: presumptive axillary cord
Region of the wing disc that will develop into the axillary cord. This is located at the posterior margin of the wing disc in the wing hinge primordium.
Identifier: FBbt:00084745
Parent terms: is a anlage; is a cuboidal/columnar epithelium; part of wing hinge primordium
